Organism: Homo sapiens
Source: Enrichr library PFOCR Pathways 2023
Set type: genes read from a pathway figure of a published paper
Resource: https://pfocr.wikipathways.org/

Genes (15):
TIMP1, BMP5, KLC2, CACNA1D, MAPK11, CALM1, IGFBP2, TIMP2, ROBO3, TAMALIN, OPRM1, PTEN, IGFBP6, HOMER1, TGFB1

Gene list: PMC7312764 F6
Study: PMC7312764
